Organism: Sus scrofa
Source: Gene Ontology annotations
Aspect: biological process
Evidence codes: IBA biological aspect of ancestor; ISS sequence or structural similarity

Genes annotated directly (2):
- COMT (catechol-O-methyltransferase): involved in, ISS
- LOC110258194 (acetylserotonin O-methyltransferase): involved in, IBA

Further genes annotated to more specific terms (52):
A0A5G2QJQ4, ALKBH8, BCDIN3D, BUD23, DALRD3, DIMT1, EMG1, FBL, FBLL1, FDXACB1, FTSJ1, FTSJ3, GTPBP3, HSD17B10, LARP7, METTL1, METTL15, METTL6, MRM1, MRM2, MRM3, NOP2, NSUN2, NSUN3, NSUN4,
NSUN5, NSUN6, P4HTM, RAMAC, RNMT, SMYD2, TARBP1, TFB1M, TFB2M, TGS1, THUMPD3, TRMT1, TRMT10A, TRMT10B, TRMT10C, TRMT112, TRMT13, TRMT1L, TRMT44, TRMT5, TRMT6, TRMT61A, TRMT61B, TRMT9B, TYW3,
WDR4, ZCCHC4

GO term: methylation
The process in which a methyl group is covalently attached to a molecule.
Identifier: GO:0032259
Parent terms: is a metabolic process
Child terms with annotated genes: macromolecule methylation (52)
